cell junction assembly
Mus musculus, miEAA, miRPathDB GO Biological process mature

microRNAs (2):
- mmu-miR-1904
- mmu-miR-544-3p
